MP_ABNORMAL_ENDODERM_DEVELOPMENT
Mus musculus, MSigDB 2026.2.Mm, Mammalian Phenotype Ontology

any abnormality in the formation of the innermost of the three primary germ layers of the embryo (the others being mesoderm and ectoderm) during gastrulation; endoderm gives rise to the epithelial lining of the gastrointestinal and respiratory tracts; the parenchyma of the tonsils, the liver, the thymus, the thyroid, the parathyroids, and the pancreas; the epithelial lining of the urinary bladder, urethra, and prostate; and the epithelial lining of the tympanic cavity, tympanic antrum, and auditory tube

Exact source: MP:0001685

Members (48):
- Apc (APC, WNT signaling pathway regulator)
- Atad3a (ATPase family, AAA domain containing 3A)
- Bptf (bromodomain PHD finger transcription factor)
- Col2a1 (collagen, type II, alpha 1)
- Crb2 (crumbs family member 2)
- Cripto (cripto, EGF-CFC family member)
- Cstf2 (cleavage stimulation factor, 3' pre-RNA subunit 2)
- Cubn (cubilin)
- Dact1 (dishevelled-binding antagonist of beta-catenin 1)
- Dpy30 (dpy-30, histone methyltransferase complex regulatory subunit)
- Drap1 (DR1 associated protein 1)
- Dsp (desmoplakin)
- Epb41l5 (erythrocyte membrane protein band 4.1 like 5)
- Fgfr2 (fibroblast growth factor receptor 2)
- Flcn (folliculin)
- Flrt3 (fibronectin leucine rich transmembrane protein 3)
- Foxa2 (forkhead box A2)
- Foxh1 (forkhead box H1)
- Gata6 (GATA binding protein 6)
- Gdf3 (growth differentiation factor 3)
- Grb2 (growth factor receptor bound protein 2)
- Hira (histone cell cycle regulator)
- Hsbp1 (heat shock factor binding protein 1)
- Hsp90b1 (heat shock protein 90, beta (Grp94), member 1)
- Huwe1 (HECT, UBA and WWE domain containing 1)
- Ift172 (intraflagellar transport 172)
- Max (Max protein)
- Mesp1 (mesoderm posterior 1)
- Mesp2 (mesoderm posterior 2)
- Metrn (meteorin, glial cell differentiation regulator)
- Nckap1 (NCK-associated protein 1)
- Nodal (nodal growth differentiation factor)
- Nsd1 (nuclear receptor-binding SET-domain protein 1)
- Otx2 (orthodenticle homeobox 2)
- Pdpk1 (3-phosphoinositide dependent protein kinase 1)
- Ptbp1 (polypyrimidine tract binding protein 1)
- Ptpn11 (protein tyrosine phosphatase, non-receptor type 11)
- Sall4 (spalt like transcription factor 4)
- Serpinb5 (serine (or cysteine) peptidase inhibitor, clade B, member 5)
- Smad4 (SMAD family member 4)
- Sox17 (SRY (sex determining region Y)-box 17)
- Tpt1 (tumor protein, translationally-controlled 1)
- Trim28 (tripartite motif-containing 28)
- Trim59 (tripartite motif-containing 59)
- Vps41 (VPS41 HOPS complex subunit)
- Wls (wntless WNT ligand secretion mediator)
- Xrcc1 (X-ray repair complementing 1)
- Zic3 (zinc finger protein of the cerebellum 3)
